regulation of cellular macromolecule biosynthetic process (GO:2000112)
Caenorhabditis elegans, WormEnrichr library GO Biological Process 2018

Set type: genes annotated to a Gene Ontology biological process

Genes (60):
abcf-3, arid-1, atf-2, athp-2, cbp-1, ceh-32, ceh-33, ceh-37, ceh-6, cep-1, cpb-1, ctr-9, dac-1, daf-16, dsc-1, dscc-1, egl-43, egl-44, eor-1, feh-1, fog-1, gcn-1, gex-2, gon-4, hbl-1,
his-68, hmg-1.1, hmg-1.2, hmg-12, let-363, let-765, lim-4, lin-48, mab-10, nhr-28, nono-1, npp-15, npp-19, npp-5, pfd-5, pop-1, pqn-80, prmt-1, prmt-5, prmt-7, prmt-9, puf-12, puf-8, rbr-2, sem-2,
sox-2, sox-3, sox-4, spr-4, sprp-4, tbx-8, tbx-9, ttx-3, unc-4, vab-3
